Organism: Homo sapiens
Source: ChEA3 tissue library, fibroblast
Content: genes co-expressed with the factor in samples of this tissue

Co-expressed genes (300):
ANLN, BRIP1, UHMK1, ZP4, RAD23BP3, ATP13A3, SLCO1B3, FGF2, CEP55, RP11-566K19.11, SACS, TOP2A, PPIF, NCEH1, SGO2, SMC2, BIRC2, SSR3, RRM1, KNL1, SHCBP1, LRRC8C, IGHV1OR15-6, CKAP2L, SERPINB4,
IPO7, HAS2, BRCA2, ARB2BP, HMMR, OGFRL1, SMURF2, DCBLD2, DDX21, RB1, DNER, CENPI, HSPA8, RACGAP1, CDC27, WDR76, AC073135.3, CIP2A, AHCTF1, KIF18A, GSTCD, CDCA2, ABCE1, PDLIM5, RBL1,
ECT2, MET, CAB39, NECTIN3, KIF5B, PLK4, ESM1, ALCAM, CLSPN, FRMD3, ARHGAP11A, NDC1, KIF14, DEPDC1, ERCC6L, MRPL49P2, TCF19, STIL, SPCS3, TPX2, POLQ, SPRED1, SMCHD1, TFRC, FBXO45,
CTNNAL1, ETF1, MASTL, CD274, CEP170, KIF11, G0S2, IL1B, XRCC5, SRPK1, NUP50, ASPM, CSE1L, ERLIN1, IPO5, WWC1, DEK, MYBL1, PRC1, SPANXN4, NCAPG, CHEK1, CKAP2, SOAT1, CCNA2,
DDX53, CORO1C, BNC1, HEATR1, SYNCRIP, TMPO, NCAPD3, SUZ12, PURB, NUP58, BZW1P2, TRIM55, KIF23, MCMBP, ZWILCH, USP12, PRR11, DIAPH3, TOPBP1, FANCI, G3BP1, PRKDC, KPNB1, NRIP1, ACTR3,
MELK, NLRP3, XPO4, DDIAS, PDS5A, SMC4, RTTN, CRISP3, AC021106.1, ZNF367, SFMBT1, AGPS, NRIP3, PRKAA1, NEMP1, POLA2, ITGB1, E2F7, HSP90AA1, MCM10, ATR, AC013461.1, CENPF, ODC1, MMP3,
KIF20B, KIF24, NAA50, UAP1, UTP20, RASA1, OXSR1, RRM2, DHFR, BCL2A1, KIF15, CCDC15, KIF4A, NUP155, FIGNL1, RAD54B, NT5E, THAP12, MSANTD3, UBA6, CEP78, PI4K2B, MTMR6, NET1, KNTC1,
RBBP8, RIF1, LIN54, RFWD3, GEMIN5, WDHD1, DTL, NUP153, CDCA8, PRKD3, DHX9, IL1A, CENPN, FRG2FP, CEP128, SKA1, CDV3, CDC6, GPD2, PLEKHA2, MSN, TASOR2, CCP110, ARHGEF28, OR7E39P,
MSR1, LPXN, MKI67, CAP1, USP1, GTSE1, ACSL4, RP5-1068B5.1, LRRC58, NCAPG2, OR55B1P, AGPAT5, DCK, PFKFB1, MTDH, NSD2, PICALM, OR7E43P, IPO11, PBRM1, STAG1, FAM107B, FRYL, TCP1, ZFP91,
FAM111B, NRAS, RP11-244F12.1, ZDHHC20, RPL39P6, ADAMTS6, RAD51AP1, TNPO1, RFC3, ATAD2, HOATZ, FAM91A1, XPO1, FMNL2, RP11-564D11.3, NCAPH, SLC43A3, GPAM, IQGAP1, NUF2, MTREX, CEP97, SPAG5, MANEA, TUBA1B,
PIAS1, KLHL15, CENPO, FBXO5, RNF182, EXO1, TWF1, HAUS6, BZW1, SKA3, KCTD4, SRGN, PTPN11, PSMD2, PGM2, ITGA2, IL31RA, DONSON, FANCM, SERPIND1, TBC1D1, CKAP5, RPS24P8, BAZ1B, TRIP13,
RP11-295D4.7, GLIPR1, GPR132, TRIP12, ABL2, RASSF8, GSPT1, GAS2L3, NETO1, LDHBP1, MIS18BP1, ETS1, AURKA, SLC25A24, MAP3K5, DAPL1, PDE8A, SLC9B1, SLC35F3, NDC80, CFAP418, ZNF180, RP11-382A20.3, C6orf141, JPT2

Transcription factor: ARNTL2 (basic helix-loop-helix ARNT like 2)
